# positive regulation of transcription by RNA polymerase II (GO:0045944)

Organism: Sus scrofa
Source: miEAA, GO Annotations indirect mature

microRNAs (1):
ssc-miR-130b-3p
